Organism: Homo sapiens
Source: Enrichr library Rummagene signatures
Set type: gene sets mined from supplementary tables of open-access papers
Resource: https://rummagene.com/

Labelled up (80):
LBP MPZ FOSB MYRIP NPPC MAGEA6 NGFR TRIML2 CA10 MYB HPCAL4 RCN3 MAGEA2 DEFB126 MAGEA12 CD5L WFDC1 TDRD12 MAGEA4 PRSS56 PCSK1N KLHL32 LSMEM2 SLITRK5 PMP2
VIT PASD1 MAGEA3 SLCO5A1 MAGEA8 XKR7 LGSN IBSP TFAP2B CPN2 MYBPC1 ARPP21 FABP7 DOK7 LHFPL4 ZNF689 SLC5A4 MAGEB6B LMTK1 MAGEA11 CCKBR TNNI3 CHGB FOXG1 MAGEA2B
MAGEA1 GFAP MYOZ2 LRRTM2 DPEP3 ZNF365 KCNQ2 NPFFR1 FBXO2 MAGEB6 RDH5 HAVCR1 PPY HAPLN2 ACHE CDH12 DPYSL5 RDH8 BCO1 MAGEA10 VGF ARHGAP8 MAGEA9B NRTN SPACA3
SYP ARX NMRK2 MAGEA9 KCNJ11

Gene set: PMC8594104-40478 2021 Article 1273.nxml--Up-regulated Genes In Alive Dead
Study: PMC8594104
